Organism: Drosophila melanogaster
Source: Gene Ontology annotations
Aspect: biological process
Evidence codes: IEA electronic annotation

Genes annotated directly (1):
- Pfk (Phosphofructokinase): involved in, IEA

Further genes annotated to more specific terms (17):
CG9010 Pgi Pglym87 CG7059 PyK Ald1 Hex-t2 Hex-A Tpi Pgm1 Hex-C Gapdh1 Gapdh2 Pgk Eno CG9961 Pglym78

GO term: glycolytic process through fructose-6-phosphate
The chemical reactions and pathways resulting in the breakdown of a monosaccharide into pyruvate, occurring through a fructose-6-phosphate intermediate, with the concomitant production of ATP and NADH.
Identifier: GO:0061615
Synonyms: glycolysis through fructose-6-phosphate
Parent terms: is a glycolytic process
Child terms with annotated genes: glycolytic process through glucose-6-phosphate (18)
